Organism: Caenorhabditis elegans
Source: WormEnrichr library GO Biological Process AutoRIF
Set type: genes linked to the term through PubMed papers that mention both

Genes (156):
nlf-1, puf-8, egl-9, snf-10, npp-14, tsp-14, enu-3.1, exc-4, unc-6, mai-2, aak-2, spe-12, lin-3, lin-2, spe-19, goa-1, glr-1, unc-101, dyb-1, vps-39, egl-19, ina-1, pqm-1, act-5, cnb-1,
evl-20, nhr-49, let-653, mec-6, daf-16, wsp-1, cam-1, fer-1, slo-2, ges-1, hpl-2, daf-25, gar-3, let-60, pat-3, lgg-1, unc-73, unc-112, ooc-5, catp-5, let-23, enu-3.6, C30H6.8, inx-19, spe-27,
psr-1, ajm-1, unc-95, mig-2, skn-1, unc-46, unc-79, cacn-1, vab-9, rab-7, hpl-1, myrf-2, rab-5, lgg-2, acs-4, Y54E10BR.2, poml-1, try-5, atg-9, trx-3, mec-4, pat-6, catp-6, gck-1, rab-3,
spe-29, ced-10, ser-4, unc-47, cav-1, pat-4, unc-115, mig-14, nhr-71, zyg-12, chdp-1, unc-68, unc-98, mec-10, cccp-1, par-5, lin-18, nud-2, myrf-1, unc-40, lin-5, unc-108, eff-1, lmp-1, baf-1,
mdt-28, ced-4, ttr-52, cav-2, ced-3, nhx-2, ced-7, cash-1, pbo-1, arf-1, unc-2, tsp-12, sup-17, gpr-1, sun-1, cdk-1, lin-10, cct-5, pbo-4, spd-2, pmk-1, dyn-1, aff-1, lit-1, tcer-1,
rei-1, ced-6, cct-7, catp-7, slo-1, trak-1, mai-1, daf-2, ftt-2, mig-10, spe-8, lin-7, bkip-1, unc-5, lig-4, tcc-1, unc-116, rho-1, toe-2, kri-1, farl-11, unc-34, unc-80, agef-1, unc-97,
ifb-2, ctn-1, atn-1, nrf-5, erm-1, vab-3

Set: protein localization to membrane (GO:0072657)
